# Follicular B cell, Pancreas

Organism: Homo sapiens
Source: CellMarker 2.0
Tissue: Pancreas
Condition: normal

Marker genes (4):
- CD19 (CD19 molecule): experiment (PMID 33212097)
- CD22 (CD22 molecule): experiment (PMID 33212097)
- CR2 (complement C3d receptor 2): experiment (PMID 33212097)
- FCER2 (Fc epsilon receptor II): experiment (PMID 33212097)

Cell Ontology: CL:0000843
Papers: Single-Nucleus and In Situ RNA-Sequencing Reveal Cell Topographies in the Human Pancreas. Gastroenterology 2020 (PMID 33212097)
